chronic wasting disease
Homo sapiens, Harmonizome dataset DISEASES Text-mining Gene-Disease Association Evidence Scores

Set type: disease
Association: gene-disease associations from automated text-mining of biomedical literature
Measurement: association by text-mining

Genes (18):
PRNP, ERC1, HECTD2, RPSA, TOM1, C1QC, MSMB, PARVA, HM13, GPX2, DSE, HGS, RARB, LARS1, MCM8, B2M, SCN2A, DCN
